microRNA set: DPF2
Species: Homo sapiens
Database: miEAA, NPInter mature

microRNAs (26):
- hsa-miR-365a-3p
- hsa-miR-365b-3p
- hsa-miR-486-3p
- hsa-miR-665
- hsa-miR-658
- hsa-miR-31-5p
- hsa-miR-199b-5p
- hsa-miR-216a-3p
- hsa-miR-602
- hsa-miR-376a-3p
- hsa-miR-129-5p
- hsa-miR-221-3p
- hsa-miR-376b-3p
- hsa-miR-485-3p
- hsa-miR-224-5p
- hsa-miR-184
- hsa-miR-3681-3p
- hsa-miR-27b-3p
- hsa-miR-150-3p
- hsa-miR-3160-3p
- hsa-miR-299-3p
- hsa-miR-2278
- hsa-miR-3129-5p
- hsa-miR-1972
- hsa-miR-144-3p
- hsa-miR-199a-5p
